Relations of Homo sapiens KRT16 in curated interaction databases, through Pathway Commons

KRT16 interacts with AAR2 (BioGRID) [PMID 28515276]; ACE2 (BioGRID) [PMID 36057605]; ADGRG2 (HPRD) [PMID 15174051]; ADRA1B (HPRD) [PMID 15174051]; AGA (HPRD) [PMID 15174051]; AGPAT1 (HPRD) [PMID 15174051]; AHSG (HPRD) [PMID 15174051]; AIRIM (IntAct/BioGRID) [PMID 32296183]; ALB (IntAct/BioGRID/HPRD) [PMID 15174051]; AMOT (BioGRID) [PMID 32296183]; AMOTL1 (BioGRID) [PMID 33961781]; AMPD3 (HPRD) [PMID 15174051]; AP1M1 (HPRD) [PMID 15174051]; AP2M1 (BioGRID) [PMID 19380743]; AP4E1 (HPRD) [PMID 15174051]; APOA1 (IntAct/BioGRID/HPRD) [PMID 15174051]; APOA2 (HPRD) [PMID 15174051]; APOA4 (HPRD) [PMID 15174051]; APOC1 (HPRD) [PMID 15174051]; APOC2 (HPRD) [PMID 15174051]; APOC3 (HPRD) [PMID 15174051]; APOE (HPRD) [PMID 15174051]; ARAF (BioGRID) [PMID 29777862]; ARF1 (BioGRID) [PMID 35844135]; ARF5 (BioGRID) [PMID 35844135].
KRT16 interacts with ARFGEF2 (BioGRID) [PMID 33961781]; ARFIP2 (IntAct/BioGRID) [PMID 32296183]; ARHGAP24 (BioGRID) [PMID 36168627]; ATM (HPRD) [PMID 15174051]; BANF1 (BioGRID) [PMID 19759913]; BBC3 (HPRD) [PMID 15174051]; BMI1 (IntAct) [PMID 34316702]; C1QA (HPRD) [PMID 15174051]; C1QC (HPRD) [PMID 15174051]; C1orf216 (IntAct/BioGRID) [PMID 32296183]; CABLES1 (HPRD) [PMID 15174051]; CALCOCO1 (BioGRID) [PMID 33961781]; CAMTA1 (HPRD) [PMID 15174051]; CAND1 (IntAct/BioGRID) [PMID 21145461]; CARD9 (IntAct/BioGRID) [PMID 32296183]; CBL (BioGRID) [PMID 19380743]; CCDC146 (IntAct/BioGRID) [PMID 32296183]; CCDC17 (IntAct/BioGRID) [PMID 32296183]; CCDC8 (BioGRID) [PMID 24711643]; CCHCR1 (IntAct/BioGRID) [PMID 32296183]; CCNC (IntAct/BioGRID) [PMID 32296183]; CDC45 (HPRD) [PMID 15174051]; CDCP1 (HPRD) [PMID 15174051]; CDK18 (IntAct/BioGRID) [PMID 32296183]; CEP44 (HPRD) [PMID 15174051].
KRT16 interacts with CFB (HPRD) [PMID 15174051]; CFD (HPRD) [PMID 15174051]; CFH (HPRD) [PMID 15174051]; CFTR (IntAct) [PMID 31324722, 36012204]; CHD3 (BioGRID) [PMID 28977666]; CHD4 (BioGRID) [PMID 28977666]; CHKB (HPRD) [PMID 15174051]; CLCA2 (HPRD) [PMID 15174051]; CLU (HPRD) [PMID 15174051]; CNMD (HPRD) [PMID 15174051]; CNOT1 (HPRD) [PMID 15174051]; COPS5 (IntAct/BioGRID) [PMID 21145461]; CP (HPRD) [PMID 15174051]; CRB1 (HPRD) [PMID 15174051]; CRK (BioGRID) [PMID 19380743]; CROT (HPRD) [PMID 15174051]; CST3 (HPRD) [PMID 15174051]; CTSL (HPRD) [PMID 15174051]; CUL1 (IntAct/BioGRID) [PMID 21145461]; CUL2 (IntAct/BioGRID) [PMID 21145461]; CUL3 (IntAct/BioGRID) [PMID 21145461]; CUL4B (IntAct/BioGRID) [PMID 21145461]; CYLD (BioGRID) [PMID 27591049]; CYTH4 (IntAct/BioGRID) [PMID 32296183]; DCD (HPRD) [PMID 15174051].
KRT16 interacts with DDX24 (BioGRID) [PMID 35864588]; DDX39B (BioGRID) [PMID 32989256]; DDX3X (BioGRID) [PMID 34445801]; DERL1 (HPRD) [PMID 15174051]; DGKG (HPRD) [PMID 15174051]; DICER1 (HPRD) [PMID 15174051]; DIRAS2 (BioGRID) [PMID 35173535]; DMD (HPRD) [PMID 15174051]; DNTT (HPRD) [PMID 15174051]; DSP (BioGRID) [PMID 26344197]; EFTUD2 (BioGRID) [PMID 28515276]; EGFR (BioGRID) [PMID 28065597]; EIF3F (BioGRID) [PMID 31527668]; EIF4A3 (IntAct/BioGRID) [PMID 23084401]; EMC4 (BioGRID) [PMID 27342126]; EPM2AIP1 (IntAct/BioGRID) [PMID 32296183]; EPS15 (BioGRID) [PMID 19380743]; EWSR1 (BioGRID) [PMID 24999758]; EZH2 (BioGRID) [PMID 36517590]; F2 (HPRD) [PMID 15174051]; F7 (HPRD) [PMID 15174051]; FAM83C (HPRD) [PMID 15174051]; FBP1 (BioGRID) [PMID 32041737]; FGA (HPRD) [PMID 15174051]; FGD5 (BioGRID) [PMID 33762435].
KRT16 interacts with FN1 (BioGRID/HPRD) [PMID 15174051, 19738201]; FSD1 (BioGRID) [PMID 33961781]; FZR1 (BioGRID) [PMID 33306668]; GABARAP (IntAct) [PMID 20562859]; GABARAPL1 (IntAct) [PMID 20562859]; GABARAPL2 (IntAct) [PMID 20562859]; GABBR1 (HPRD) [PMID 15174051]; GAN (BioGRID) [PMID 33961781]; GARIN5B (HPRD) [PMID 15174051]; GAS8 (IntAct/BioGRID) [PMID 32296183]; GCN1 (HPRD) [PMID 15174051]; GFAP (HPRD) [PMID 15174051]; GJC2 (HPRD) [PMID 15174051]; GNG10 (IntAct/BioGRID) [PMID 32296183]; GRAP2 (HPRD) [PMID 15174051]; GRB2 (BioGRID) [PMID 19380743]; GSN (HPRD) [PMID 15174051]; HDAC2 (BioGRID) [PMID 30737378]; HDAC6 (BioGRID) [PMID 35676659]; HEXIM1 (BioGRID) [PMID 29845934]; HGS (IntAct/BioGRID) [PMID 32296183]; HNRNPA1 (BioGRID) [PMID 25324306]; HNRNPM (BioGRID) [PMID 22939629]; HP (HPRD) [PMID 15174051]; HPX (HPRD) [PMID 15174051].
KRT16 interacts with IGDCC4 (HPRD) [PMID 15174051]; IGHG1 (IntAct/HPRD) [PMID 15174051]; IGKC (HPRD) [PMID 15174051]; IKBKG (BioGRID) [PMID 30254148]; INA (BioGRID) [PMID 33961781]; INPPL1 (BioGRID) [PMID 19380743]; IQCB1 (BioGRID) [PMID 21565611]; ITGA2 (HPRD) [PMID 15174051]; ITGA4 (BioGRID) [PMID 22623428]; ITGB5 (HPRD) [PMID 15174051]; ITIH1 (HPRD) [PMID 15174051]; JARID2 (HPRD) [PMID 15174051]; KCNMA1 (HPRD) [PMID 15174051]; KIF7 (BioGRID) [PMID 33961781]; KIFC3 (IntAct/BioGRID) [PMID 32296183]; KLC4 (IntAct/BioGRID) [PMID 32296183]; KLK3 (HPRD) [PMID 15174051]; KRT1 (IntAct/BioGRID/HPRD) [PMID 15174051, 32296183]; KRT10 (BioGRID/HPRD) [PMID 15174051, 26344197]; KRT13 (HPRD) [PMID 15174051]; KRT14 (HPRD) [PMID 15174051]; KRT17 (BioGRID) [PMID 29859926]; KRT2 (IntAct/BioGRID) [PMID 32296183]; KRT3 (IntAct/BioGRID) [PMID 32296183]; KRT4 (IntAct/BioGRID) [PMID 32296183].
KRT16 interacts with KRT5 (IntAct/BioGRID/HPRD) [PMID 15174051, 26344197, 32296183]; KRT6A (IntAct/BioGRID/HPRD) [PMID 15174051, 32296183]; KRT6B (HPRD) [PMID 15174051]; KRT6C (IntAct/BioGRID) [PMID 32296183]; KRT71 (IntAct/BioGRID) [PMID 32296183]; KRT72 (IntAct/BioGRID) [PMID 32296183]; KRT73 (IntAct/BioGRID) [PMID 32296183]; KRT74 (IntAct/BioGRID) [PMID 32296183]; KRT76 (IntAct/BioGRID) [PMID 32296183]; KRT78 (IntAct/BioGRID) [PMID 32296183]; KRT79 (IntAct/BioGRID) [PMID 32296183]; KRT8 (IntAct/BioGRID) [PMID 32296183]; KRT80 (IntAct/BioGRID) [PMID 32296183]; KRT81 (IntAct/BioGRID) [PMID 32296183]; KRT82 (BioGRID) [PMID 26344197]; KRT83 (IntAct/BioGRID) [PMID 32296183]; KRT85 (IntAct/BioGRID) [PMID 32296183]; KRT86 (IntAct/BioGRID) [PMID 32296183]; KRT9 (HPRD) [PMID 15174051]; LARP7 (BioGRID) [PMID 29845934]; LAT (HPRD) [PMID 15174051]; LATS1 (BioGRID) [PMID 35941108]; LDB3 (HPRD) [PMID 15174051]; LMO1 (IntAct/BioGRID) [PMID 32296183]; LNX1 (IntAct/BioGRID) [PMID 32296183].
KRT16 interacts with LRRK2 (IntAct) [PMID 31046837]; MACF1 (HPRD) [PMID 15174051]; MAP1LC3B (IntAct) [PMID 20562859]; MAPK6 (IntAct/BioGRID) [PMID 26972000]; MAPT (IntAct) [PMID 35063084]; MBD3 (IntAct/BioGRID) [PMID 32296183]; MBD5 (BioGRID) [PMID 36180891]; MBD6 (BioGRID) [PMID 36180891]; MEPCE (BioGRID) [PMID 29845934]; METTL14 (IntAct/BioGRID) [PMID 29507755]; METTL3 (IntAct/BioGRID) [PMID 29507755]; MIA2 (HPRD) [PMID 15174051]; MOCOS (HPRD) [PMID 15174051]; MYC (BioGRID) [PMID 35013218]; MYL4 (HPRD) [PMID 15174051]; NCOA3 (HPRD) [PMID 15174051]; NDN (BioGRID) [PMID 32529326]; NEDD8 (IntAct/BioGRID) [PMID 21145461]; NEFM (BioGRID) [PMID 33961781]; NLRC4 (HPRD) [PMID 15174051]; NLRP1 (HPRD) [PMID 15174051]; NMRAL1 (BioGRID) [PMID 31796584]; NPHS1 (HPRD) [PMID 15174051]; OBSL1 (BioGRID/HPRD) [PMID 15174051, 31343991]; OR2T6 (HPRD) [PMID 15174051].
KRT16 interacts with OR3A2 (HPRD) [PMID 15174051]; OR8D2 (HPRD) [PMID 15174051]; PALB2 (HPRD) [PMID 15174051]; PCDH1 (HPRD) [PMID 15174051]; PCED1B (HPRD) [PMID 15174051]; PCM1 (BioGRID) [PMID 33961781]; PDE4B (HPRD) [PMID 15174051]; PDZRN4 (HPRD) [PMID 15174051]; PEG3 (HPRD) [PMID 15174051]; PF4V1 (HPRD) [PMID 15174051]; PHGDH (BioGRID) [PMID 36147463]; PIAS1 (BioGRID) [PMID 34537242]; PIK3R2 (BioGRID) [PMID 19380743]; PKN1 (IntAct/BioGRID) [PMID 32296183]; PLA2G4F (HPRD) [PMID 15174051]; PLAG1 (HPRD) [PMID 15174051]; PLEC (BioGRID) [PMID 33961781]; POLL (IntAct/BioGRID) [PMID 32296183]; POLR3G (HPRD) [PMID 15174051]; POU6F2 (HPRD) [PMID 15174051]; PPBP (HPRD) [PMID 15174051]; PPP1R18 (IntAct/BioGRID) [PMID 32296183]; PPP2R2B (IntAct) [PMID 19156129]; PRG4 (HPRD) [PMID 15174051]; PRKAA2 (IntAct/BioGRID) [PMID 32296183].
KRT16 interacts with PRKN (BioGRID) [PMID 35256949]; PRPF8 (BioGRID) [PMID 28515276]; PRPH (IntAct/BioGRID) [PMID 32296183]; PRSS3 (HPRD) [PMID 15174051]; PTMA (BioGRID) [PMID 30719818]; PTPN5 (HPRD) [PMID 15174051]; PTPRN2 (IntAct/BioGRID) [PMID 27880917]; PUS10 (IntAct/BioGRID) [PMID 32296183]; QDPR (HPRD) [PMID 15174051]; QTRT2 (HPRD) [PMID 15174051]; RABEPK (HPRD) [PMID 15174051]; RANBP2 (HPRD) [PMID 15174051]; RANBP3 (HPRD) [PMID 15174051]; RBM45 (BioGRID) [PMID 26979993]; RBX1 (BioGRID) [PMID 30349055]; RC3H1 (BioGRID) [PMID 30209976]; RC3H2 (BioGRID) [PMID 30209976]; RESF1 (HPRD) [PMID 15174051]; RET (BioGRID) [PMID 33961781]; RLF (HPRD) [PMID 15174051]; RNF31 (BioGRID) [PMID 27545878]; RNF38 (BioGRID) [PMID 35568845]; RNF8 (BioGRID) [PMID 35831895]; RPS6KB2 (BioGRID) [PMID 25324306]; RYBP (IntAct) [PMID 34316702].
KRT16 interacts with RYR2 (HPRD) [PMID 15174051]; SACS (HPRD) [PMID 15174051]; SAFB2 (HPRD) [PMID 15174051]; SCAF1 (HPRD) [PMID 15174051]; SCN5A (HPRD) [PMID 15174051]; SEC61B (HPRD) [PMID 15174051]; SEMA4C (IntAct/BioGRID) [PMID 32296183]; SEMA6C (HPRD) [PMID 15174051]; SERPING1 (HPRD) [PMID 15174051]; SERTAD3 (HPRD) [PMID 15174051]; SETX (HPRD) [PMID 15174051]; SGF29 (IntAct/BioGRID) [PMID 32296183, 33961781]; SGO2 (HPRD) [PMID 15174051]; SH3BP5 (HPRD) [PMID 15174051]; SHC1 (BioGRID) [PMID 19380743]; SLA2 (HPRD) [PMID 15174051]; SLC1A5 (HPRD) [PMID 15174051]; SLC25A13 (HPRD) [PMID 15174051]; SLC9A8 (HPRD) [PMID 15174051]; SMARCD1 (IntAct/BioGRID) [PMID 32296183]; SMARCE1 (IntAct/BioGRID) [PMID 32296183]; SNAPIN (IntAct/BioGRID) [PMID 32296183]; SORBS3 (HPRD) [PMID 15174051]; SPAST (HPRD) [PMID 15174051]; SPATA31A7 (HPRD) [PMID 15174051].
KRT16 interacts with ST13 (HPRD) [PMID 15174051]; SYNC (BioGRID) [PMID 33961781]; TANK (IntAct) [PMID 14743216]; TCHP (IntAct/BioGRID/HPRD) [PMID 15731013, 15731018, 32296183]; TFCP2 (BioGRID) [PMID 31501420]; THRAP3 (HPRD) [PMID 15174051]; TIAM1 (HPRD) [PMID 15174051]; TLN2 (HPRD) [PMID 15174051]; TMEM115 (HPRD) [PMID 15174051]; TNS3 (HPRD) [PMID 15174051]; TRAPPC11 (HPRD) [PMID 15174051]; TREH (HPRD) [PMID 15174051]; TRIM26 (BioGRID) [PMID 33869196]; TRIM67 (BioGRID) [PMID 36215168]; TRIM7 (BioGRID) [PMID 32853985]; TSC22D1 (HPRD) [PMID 15174051]; TSG101 (IntAct/BioGRID) [PMID 32296183]; TTC23 (IntAct/BioGRID) [PMID 32296183]; TTN (HPRD) [PMID 15174051]; TTPAL (HPRD) [PMID 15174051]; TTR (HPRD) [PMID 15174051]; TXLNA (BioGRID) [PMID 33961781]; TXLNB (IntAct/BioGRID) [PMID 32296183]; TXLNG (BioGRID) [PMID 33961781]; TXNDC2 (HPRD) [PMID 15174051].
KRT16 interacts with UBASH3B (BioGRID) [PMID 19380743]; USHBP1 (IntAct/BioGRID) [PMID 32296183]; USP15 (BioGRID) [PMID 32671073]; VCAM1 (IntAct) [PMID 22623428]; VCP (BioGRID) [PMID 35562734]; VIRMA (BioGRID) [PMID 29507755]; WTAP (IntAct/BioGRID) [PMID 29507755]; YAP1 (BioGRID) [PMID 31501420]; ZBTB33 (HPRD) [PMID 15174051]; ZNF232 (HPRD) [PMID 15174051]; ZNF292 (HPRD) [PMID 15174051]; ZRANB1 (BioGRID) [PMID 35944360]; ZUP1 (BioGRID) [PMID 29563501].